Organism: Homo sapiens
Source: ChEA3, ARCHS4 co-expression library
Content: the 300 genes whose expression follows the factor's most closely across public RNA-seq samples

Co-expressed genes (300):
PRRC2A U2AF2 MAZ TAOK2 AKT1 SCRIB INPPL1 NACC1 PRKCSH PLCG1 INTS1 ZC3H7B GANAB PIEZO1 PCNX3 ARFGAP1 MTA1 ANKRD52 FBXL19 EIF4G1 SMG5 BAG6 PRRC2B ACIN1 HNRNPUL1
NOP9 CLUH TRIM28 GTF3C1 UPF1 PRPF19 GCN1 EEF2 CENPB MOGS KDM5C TRAF7 PTPA ZNF598 HNRNPL RAI1 CPSF1 PKD1P1 ATN1 ERF SCAF1 HDGF SLC2A4RG SEC16A LMNB2
PRR12 CIC HCFC1 CDC42BPB SREBF2 NEURL4 BLTP2 ILF3 TNPO2 SBF1 NFE2L1 SUPT6H SMARCD2 LSM14B SNRNP70 ANAPC2 CARM1 ATXN7L3 NELFB ATXN2L UBTF BCL9L SLC4A2 SH3GLB2 APH1A
INCENP SRRM2 BTBD2 HDLBP RNF40 TBC1D9B MYBBP1A LARP1 PRPF8 PIK3R2 FUS VARS1 EIF3C UBA1 DVL1 TNRC18 ABL1 ZNF768 STRN4 TMEM259 RAVER1 REPIN1 MINK1 USP5 RAD23B
WIZ DAZAP1 SLC39A7 DVL3 GIGYF1 KMT2B POM121 SEPTIN9 SYMPK LRP5 PPP6R1 FAM168B ATAD3A CCAR2 MLLT1 HIRA MTA2 CNOT12 PLXNB2 FKBP10 DUS1L NCOR2 TRRAP CIZ1 CHERP
PSMD3 HNRNPUL2-BSCL2 KMT2D LAMA5 IRAK1 P4HB NOMO2 CAPN15 LZTS2 SNRNP200 LRRC59 CERS2 SRCAP RECQL4 ARHGDIA CHD3 FBRSL1 MTSS2 ULK1 UBQLN4 CAD AP3D1 ZDHHC8 SF1 RANGAP1
PTPN23 SRRT SETD1A PBX2 ACAP3 CPSF7 DNAJC5 TSSK5P GNB2 SKI TELO2 CEP170B SF3A2 ARF3 GIPC1 SEC61A1 PKN1 GPR107 DDB1 AKT1S1 GNB1 CUL7 EPHB4 SART1 IRF2BP1
SSRP1 SGSM2 EEF1A2 ARHGAP35 SLC25A10 MGAT4B FASN LENG8 NDST1 IPO4 DAG1 SREBF1 REXO1 SDF4 ZNF664 EIF3B MPRIP KLC2 DDX42 FBRS ACTN4 CHD4 TMEM132A RCC2 ZMIZ2
KIFC2 SENP3 CCDC85C CELSR2 GTF2I DAB2IP HYOU1 NDOR1 GLYR1 TMEM63B LMNB1 KIFC1 MEGF8 PTPRF PLXNA1 SLC12A4 HUWE1 LSS CDK16 SACK1H VAV2 RNF187 DYNLL2 OBSL1 AP1S1
WDR6 PKM INO80E FKBP4 SF3B2 SZRD1 E2F1 WDR5 PFKL RRBP1 PES1 GSE1 NOC2L ZNF865 TM9SF4 NUMA1 SND1 ELOCP4 NMTRS-TGA3-1 IGHD1-1 IGHD1-14 IGHD1-20 IGHD1-26 IGHD1-7 IGHD1OR15-1A
IGHD1OR15-1B IGHD2-21 IGHD4-11 IGHD4-17 IGHD4-23 IGHD4-4 IGHD4OR15-4A IGHD4OR15-4B IGHD5-12 IGHD5-18 IGHD5-24 IGHD5-5 IGHD5OR15-5A IGHD5OR15-5B IGHD6-13 IGHD6-19 IGHD6-25 IGHD6-6 IGHD7-27 IGHVIII-22-2 TRBD1 TRDD1 TRDD2 TRDD3 TRIM60P10Y
LONP1 RAB35 TAF15 ELOCP13 EDC4 TSPY21P BCAR1 POLE DDX54 IGHD3OR15-3A IGHD3OR15-3B RAB1B CHTF18 INF2 YWHAEP2 RAB11FIP3 LLGL1 KRTAP5-14P COL18A1 MAPK8IP3 GIT1 UBFD1 ERGIC1 GRINA TSPY16P

Transcription factor: ZNF512B (zinc finger protein 512B)
